immunodeficiency 19
Rattus norvegicus, Alliance of Genome Resources disease annotations

A severe combined immunodeficiency characterized by onset in early infancy of recurrent bacterial, viral, and fungal infections with a T cell-negative, B cell-positive, natural killer cell-positive immune cell phenotype that has material basis in homozygous or compound heterozygous mutation in the CD3D gene on chromosome 11q23.3.

Identifier: DOID:0111972
Synonyms: CD3-delta deficiency; IMD19; SCID T cell-negative, B cell-positive, NK cell-positive; severe combined immunodeficiency 19; severe combined immunodeficiency, T-cell-negative, B-cell-positive, NK-cell-positive
Parent terms: is a autosomal recessive disease; is a severe combined immunodeficiency
Evidence codes: IEA electronic annotation

Associated genes (1):
- Cd3d (CD3 delta subunit of T-cell receptor complex): implicated via orthology, IEA based on CD3D (Hsa)
